Organism: Homo sapiens
Source: Harmonizome dataset CTD Gene-Disease Associations
Set type: disease
Association: gene-disease associations by manual literature curation
Measurement: association by literature curation

Genes (1):
HMGCL

Gene set: 3-Hydroxy-3-Methylglutaryl-CoA Lyase Deficiency
3-hydroxy-3-methylglutaric aciduria (3HMG) is an organic aciduria, due to deficiency of 3-hydroxy-3-methylglutaryl-CoA-lyase (a key enzyme in ketogenesis and leucine metabolism) usually presenting in infancy with episodes of metabolic decompensation triggered by periods of fasting or infections, which when left untreated are life-threatening and may lead to neurological sequelae. (Orphanet Rare Disease Ontology, Orphanet_20)
Link: http://ctdbase.org/detail.go?type=disease&acc=MESH:C538324
